PMC6167374 F4
Homo sapiens, Enrichr library PFOCR Pathways 2023

Study: PMC6167374
Set type: genes read from a pathway figure of a published paper
Resource: https://pfocr.wikipathways.org/

Genes (49):
- ECHS1 (enoyl-CoA hydratase, short chain 1)
- ENO1 (enolase 1)
- SDHA (succinate dehydrogenase complex flavoprotein subunit A)
- IDH3G (isocitrate dehydrogenase (NAD(+)) 3 non-catalytic subunit gamma)
- SLC25A20 (solute carrier family 25 member 20)
- ACO2 (aconitase 2)
- TALDO1 (transaldolase 1)
- CRAT (carnitine O-acetyltransferase)
- IDH2 (isocitrate dehydrogenase (NADP(+)) 2)
- GPI (glucose-6-phosphate isomerase)
- PIGQ (phosphatidylinositol glycan anchor biosynthesis class Q)
- AGL (amylo-alpha-1,6-glucosidase and 4-alpha-glucanotransferase)
- PHGDH (phosphoglycerate dehydrogenase)
- GPD2 (glycerol-3-phosphate dehydrogenase 2)
- MDH2 (malate dehydrogenase 2)
- ACLY (ATP citrate lyase)
- FLNB (filamin B)
- PGAM1 (phosphoglycerate mutase 1)
- PGM1 (phosphoglucomutase 1)
- PDHA1 (pyruvate dehydrogenase E1 subunit alpha 1)
- DLD (dihydrolipoamide dehydrogenase)
- GAPDH-PS15
- MSC (musculin)
- SDHB (succinate dehydrogenase complex iron sulfur subunit B)
- PGK1 (phosphoglycerate kinase 1)
- GAPDH (glyceraldehyde-3-phosphate dehydrogenase)
- PYGL (glycogen phosphorylase L)
- SLC25A1 (solute carrier family 25 member 1)
- FH (fumarate hydratase)
- ENO1B
- PDHB (pyruvate dehydrogenase E1 subunit beta)
- OGDH (oxoglutarate dehydrogenase)
- ALDOC (aldolase, fructose-bisphosphate C)
- IDH1 (isocitrate dehydrogenase (NADP(+)) 1)
- PFKM (phosphofructokinase, muscle)
- TPI1 (triosephosphate isomerase 1)
- HADHB (hydroxyacyl-CoA dehydrogenase trifunctional multienzyme complex subunit beta)
- PFKP (phosphofructokinase, platelet)
- PDHX (pyruvate dehydrogenase complex component X)
- DLAT (dihydrolipoamide S-acetyltransferase)
- CS (citrate synthase)
- DLST (dihydrolipoamide S-succinyltransferase)
- ENO2 (enolase 2)
- SUCLG2 (succinate-CoA ligase GDP-forming subunit beta)
- PYGB (glycogen phosphorylase B)
- SUCLA2 (succinate-CoA ligase ADP-forming subunit beta)
- ACO1 (aconitase 1)
- AGPS (alkylglycerone phosphate synthase)
- RHO (rhodopsin)
